Organism: Macaca mulatta
Source: Gene Ontology annotations
Aspect: biological process
Evidence codes: IBA biological aspect of ancestor; IEA electronic annotation

Genes annotated directly (2):
- NT5C (5', 3'-nucleotidase, cytosolic): involved in, IEA; IBA
- NT5M (5',3'-nucleotidase, mitochondrial): involved in, IBA; IEA

Further genes annotated to more specific terms (10):
A0A5F7ZE21, A0A5F7ZFW5, CDA, DCTPP1, DPYD, DPYS, DUT, UPB1, UPP1, UPP2

GO term: pyrimidine deoxyribonucleotide catabolic process
The chemical reactions and pathways resulting in the breakdown of a pyrimidine deoxyribonucleotide, a compound consisting of nucleoside (a pyrimidine base linked to a deoxyribose sugar) esterified with a phosphate group at either the 3' or 5'-hydroxyl group of the sugar.
Identifier: GO:0009223
Synonyms: pyrimidine deoxyribonucleotide breakdown; pyrimidine deoxyribonucleotide catabolism; pyrimidine deoxyribonucleotide degradation
Parent terms: is a pyrimidine nucleotide catabolic process; is a pyrimidine deoxyribonucleotide metabolic process; is a deoxyribose phosphate catabolic process
Child terms with annotated genes: dCMP catabolic process (7); dCTP catabolic process (1); dTMP catabolic process (4); dUMP catabolic process (7); dUTP catabolic process (3)
